# GOBP_NEGATIVE_REGULATION_OF_SERINE_TYPE_PEPTIDASE_ACTIVITY

Organism: Mus musculus
Source: MSigDB 2026.2.Mm, GO biological process

negative regulation of serine-type peptidase activity

Members (8):
- Serpina1a (serine (or cysteine) peptidase inhibitor, clade A, member 1A)
- Serpina1b (serine (or cysteine) preptidase inhibitor, clade A, member 1B)
- Serpina1d (serine (or cysteine) peptidase inhibitor, clade A, member 1D)
- Serpina1e (serine (or cysteine) peptidase inhibitor, clade A, member 1E)
- Spink1 (serine peptidase inhibitor, Kazal type 1)
- Spink2 (serine peptidase inhibitor, Kazal type 2)
- Spink5 (serine peptidase inhibitor, Kazal type 5)
- Spink6 (serine peptidase inhibitor, Kazal type 6)

Exact source: GO:1902572
